purine nucleobase binding
Homo sapiens, Gene Ontology annotations

Binding to a purine nucleobase, an organic nitrogenous base with a purine skeleton.

Identifier: GO:0002060
Synonyms: purine base binding
Parent terms: is a nucleobase binding
Child terms with annotated genes: adenine binding (1)
Aspect: molecular function
Evidence codes: IDA direct assay

Genes annotated directly (2):
- PNP (purine nucleoside phosphorylase): enables, IDA PMID:9305962
- PYGL (glycogen phosphorylase L): enables, IDA PMID:12204691

Further genes annotated to more specific terms (1):
APRT
